Organism: Homo sapiens
Source: Harmonizome dataset HMDB Metabolites of Enzymes
Set type: metabolite
Association: protein-metabolite associations by manual literature curation
Measurement: association by literature curation

Genes (48):
- B3GALT5 (beta-1,3-galactosyltransferase 5)
- B3GAT1 (beta-1,3-glucuronyltransferase 1)
- B3GNT5 (UDP-GlcNAc:betaGal beta-1,3-N-acetylglucosaminyltransferase 5)
- CD1A (CD1a molecule)
- CD1B (CD1b molecule)
- CD1C (CD1c molecule)
- CD1D (CD1d molecule)
- CD1E (CD1e molecule)
- CPTP (ceramide-1-phosphate transfer protein)
- ENPP7 (ectonucleotide pyrophosphatase/phosphodiesterase 7)
- GBA2 (glucosylceramidase beta 2)
- GBGT1 (globoside alpha-1,3-N-acetylgalactosaminyltransferase 1 (FORS blood group))
- GLTP (glycolipid transfer protein)
- GLTPD2 (glycolipid transfer protein domain containing 2)
- GM2A (ganglioside GM2 activator)
- GPAA1 (glycosylphosphatidylinositol anchor attachment 1)
- LBP (lipopolysaccharide binding protein)
- NPC2 (NPC intracellular cholesterol transporter 2)
- PIGA (phosphatidylinositol glycan anchor biosynthesis class A)
- PIGB (phosphatidylinositol glycan anchor biosynthesis class B)
- PIGC (phosphatidylinositol glycan anchor biosynthesis class C)
- PIGF (phosphatidylinositol glycan anchor biosynthesis class F)
- PIGG (phosphatidylinositol glycan anchor biosynthesis class G (EMM blood group))
- PIGH (phosphatidylinositol glycan anchor biosynthesis class H)
- PIGK (phosphatidylinositol glycan anchor biosynthesis class K)
- PIGL (phosphatidylinositol glycan anchor biosynthesis class L)
- PIGM (phosphatidylinositol glycan anchor biosynthesis class M)
- PIGN (phosphatidylinositol glycan anchor biosynthesis class N)
- PIGO (phosphatidylinositol glycan anchor biosynthesis class O)
- PIGP (phosphatidylinositol glycan anchor biosynthesis class P)
- PIGQ (phosphatidylinositol glycan anchor biosynthesis class Q)
- PIGS (phosphatidylinositol glycan anchor biosynthesis class S)
- PIGT (phosphatidylinositol glycan anchor biosynthesis class T)
- PIGU (phosphatidylinositol glycan anchor biosynthesis class U)
- PIGV (phosphatidylinositol glycan anchor biosynthesis class V)
- PIGW (phosphatidylinositol glycan anchor biosynthesis class W)
- PIGX (phosphatidylinositol glycan anchor biosynthesis class X)
- PIGY (phosphatidylinositol glycan anchor biosynthesis class Y)
- PIGZ (phosphatidylinositol glycan anchor biosynthesis class Z (Gwada blood group))
- PLCD3 (phospholipase C delta 3)
- PLEKHA8 (pleckstrin homology domain containing A8)
- PLEKHA8P1 (pleckstrin homology domain containing A8 pseudogene 1)
- PSAP (prosaposin)
- SAMD8 (sterile alpha motif domain containing 8)
- SMPD1 (sphingomyelin phosphodiesterase 1)
- SMPD2 (sphingomyelin phosphodiesterase 2)
- SMPD3 (sphingomyelin phosphodiesterase 3)
- SMPD4 (sphingomyelin phosphodiesterase 4)

Gene set: SM(d18:1/22:0)
Link: http://www.hmdb.ca/metabolites/HMDB12103
